Gene list: mRNA stabilization (GO:0048255)
Species: Danio rerio
Database: FishEnrichr library GO Biological Process 2018
Set type: genes annotated to a Gene Ontology biological process

Genes (13):
dazl, dnd1, gdnfa, gli2a, hnrnpa0a, hnrnpa0b, meioc, qkia, rbm24a, tardbp, tardbpa, vip, vipb
